Organism: Homo sapiens
Source: Harmonizome dataset CTD Gene-Chemical Interactions
Set type: chemical
Association: gene-chemical associations by manual literature curation
Measurement: association by literature curation

Genes (10):
UGT2B7, REN, TNF, AKR1C2, SULT1E1, AKR1C1, SELL, AKR1C3, SULT1A1, ALOX5

Gene list: Meclofenamic Acid
An aminobenzoic acid that is anthranilic acid in which one of the hydrogens attached to the nitrogen is replaced by a 2,6-dichloro-3-methylphenyl group. A non-steroidal anti-inflammatory drug, it is used as the sodium salt for the treatment of dysmenorrhoea (painful periods), osteoarthritis and rheumatoid arthritis. (Chemical Entities of Biological Interest Ontology, CHEBI_6710)
Link: http://ctdbase.org/detail.go?type=chem&acc=D008469
